Organism: Homo sapiens
Source: ChEA3 tissue library, fibroblast
Content: genes co-expressed with the factor in samples of this tissue

Co-expressed genes (299):
C6, C7, PPP1R1B, LEPR, SERPINA3, TMEM229A, WDR86, IGFBP1, IGFN1, STEAP4, SNED1, NEBL, SMOC1, COL11A1, PPDPFL, PWWP3B, CHST1, OLFML2A, APOE, ABCA8, PLCXD3, FGG, RAB27B, OGN, SRPX,
PC, GGT5, CYP4X1, RBMY2NP, MGP, CFH, ADAMTS15, TBX20, ITGB4, ZBTB16, GGTLC4P, SLC7A2, UNC5C, LAMA2, MSMP, AQP5, RP11-107E21.1, SPRY1, CTD-2008O4.1, ACSM5, RBMY2OP, HTR4, XPNPEP2, PDE1A, CHI3L1,
EPHA7, EPHX1, PROS1, COXFA4L2, C1QTNF1, GPIHBP1, AGT, FMO2, MEOX2, CST3, ALDH1L1, FKBP5, SLC4A4, ANGPT2, RP1-27C22.1, FAIM2, MAOA, NID2, LSP1, CNR1, FOXC1, LCNL1, TMEM132C, PTGER4, RP11-415I12.2,
SPTLC3, AHR, CH17-296N19.1, PLIN1, ZIC1, RAP2A, ARHGAP6, TIMP4, TNFRSF1A, OR1F12P, SERPINF1, JUP, CEBPD, NID1, GALNT1, GAS1, PRKAG2, NPY2R, JAG1, CADPS2, SPARCL1, TBC1D8, EGFLAM, USH1C, PTGDS,
PLCH2, OR12D3, C3, PPP1R14A, ADH1B, IGFBP6, SUSD2, KAAG1, EBF2, MTCYBP6, TCN2, CADM3, SIX1, CYB561A3, TSPY12P, LYPD3, DNPH1, COL4A4, RP11-111N20.4, RP11-492M19.3, ACSS1, CYRIA, LGALS3BP, PRG4, CDC25B,
LY6H, CPD, HCN2, AC112229.6, CYP1B1, CMTM8, ANKH, RP11-56H7.2, LYVE1, ACE, PLXNA4, TNS2, NPR1, ABCA9, RP11-47G11.2, CHI3L2, POM121L9P, CLU, NSMF, MTND1P21, UPK1B, DMD, YIF1B, CCDC8, PLIN4,
BBLN, ECRG4, CMKLR1, RBP4, CREG1, SEMA3B, BMP5, CHST15, SH3D19, RPL29, MIF, ABCC1, JTB, MAP1LC3A, PER1, ADAMTS13, CLDN5, ENDOD1, BSG, ALG12, PYGB, RPL18, RPS15, EPS8, NFIB,
COL3A1, ARL2, ROR2, SCAND1, ABCA6, ST6GALNAC4, AC109829.1, AC006499.4, IQUB, RP11-301A5.2, RGS5, C4A, KLRC3, FCGRT, H3P26, MPG, RASGRP2, C4B_2, IGFBP4, MAF1, IL17RC, ADORA2B, AC022819.1, PTK2B, MRPS2,
CTSL, CDH19, GPX4, EYA2, AL356806.3, COL21A1, CIDEC, HIPK2, RPL8, MROH2B, WNT16, PPT2, RPL23AP92, MPST, CAVIN2, C19orf33, RPS6KA2, S100A13, CPA1, TGFBR2, TLE2, S100A16, CSTP2, ADAM3B, FABP3,
YIF1A, BAHCC1, PLEKHF1, AKR7A2, PPL, CHST2, ARRDC1, CRTAP, ADD3, STAT3, RP11-715G15.2, TMUB1, S100A10, CEBPA, RP11-1221G12.2, LAMB1, MMP28, EPHB6, RHOD, SLC1A1, B4GAT1, HRH2, SERPINA12, OR52N2, NPC2,
RAMP3, GMDS, PKDCC, PRDX5, EFEMP1, ZC2HC1B, TST, CPXM1, MN1, TMEM205, ARF5, METTL26, PROCR, DEPP1, ARRDC2, PIGT, TSC22D3, ANKRD20A2P, GUK1, ITM2B, ADAM15, SPR, DYNC2I2, KCNK6, NR2F1,
TMT1A, MCAT, PUSL1, MELTF, TMTC1, GAREM1, TEX264, YBX3, NME3, TRIM47, PNMA2, PLXNA2, NAA80, WNT2, RP11-359B20.1, AC074375.1, CPZ, CNTNAP3P2, BARHL2, RPS2, SLC25A1, HEY1, INPP5K, RARRES2

Transcription factor: SIX2 (SIX homeobox 2)
